# midline

Organism: Homo sapiens
Source: Harmonizome dataset GeneRIF Biological Term Annotations
Set type: biological term
Association: gene-biological term associations from literature-supported statements describing functions of genes
Measurement: association by literature curation

The midline of aligned thick filaments in a sarcomere; location of specific proteins that link thick filaments. Depending on muscle type the M band consists of different numbers of M lines. (Gene Ontology, GO_0031430)

Genes (21):
- ACHE (acetylcholinesterase (Yt blood group))
- ACVR1 (activin A receptor type 1)
- BDNF (brain derived neurotrophic factor)
- BRD4 (bromodomain containing 4)
- CALCA (calcitonin related polypeptide alpha)
- CDON (cell adhesion associated, oncogene regulated)
- DRD3 (dopamine receptor D3)
- FEV (FEV transcription factor, ETS family member)
- FKBP4 (FKBP prolyl isomerase 4)
- GLI2 (GLI family zinc finger 2)
- MECP2 (methyl-CpG binding protein 2)
- MID1 (midline 1)
- MKI67 (marker of proliferation Ki-67)
- NUTM1 (NUT midline carcinoma family member 1)
- PHF8 (PHD finger protein 8)
- RAG1 (recombination activating 1)
- ROBO1 (roundabout guidance receptor 1)
- ROBO3 (roundabout guidance receptor 3)
- SIX3 (SIX homeobox 3)
- ZEB2 (zinc finger E-box binding homeobox 2)
- ZIC2 (Zic family zinc finger 2)
